RIPK1 (receptor interacting serine/threonine kinase 1)
Homo sapiens, KEA3, The Kinase Library library

Content: substrates predicted from peptide-array kinase motifs

Predicted substrates (821):
NPAT, MS4A1, ORC1, LARP1, ITPRID2, ITPR3, ALDH1A3, DFFA, RAF1, SH3BP2, LIN9, H4C1, FOXO4, MINK1, KMT2D, PRKDC, TRPM2, SH3PXD2A, GOLGA8J, ATR, ESPL1, H2AX, BCL10, FGF2, BCLAF1,
TACC1, MICALL1, ZNF354A, DEF6, AQP2, PRR5, CAMK2D, MVB12A, SNX17, LIMD2, PHF14, KCNN2, SLC66A2, GMDS, IER2, EPB41L2, GDPD5, ARHGAP15, CHGB, CNP, MEX3D, LYST, MYH7, PIGB, FMNL2,
PTPN13, WDR62, PML, THRAP3, GOLGA4, MAD2L1, RBM8A, PPIP5K2, NCOA1, CAMSAP2, SETD2, ATRX, CLIP4, DHX15, CKAP2, IL9R, ZNF324B, H4C14, SF3B1, MITF, ERN1, NEDD4L, CAMK2A, CLK1, CHN2,
FMNL3, NTHL1, CLTA, RBM7, RUNX2, SRSF10, SLC12A3, PTGER4, KDF1, DLGAP1, YAF2, CWC22, KCNK12, EPB41, FERMT3, TLR4, CD44, CDC42BPA, SCN8A, FRY, BPTF, ITGB3BP, TBXA2R, ZNF462, PDZD2,
MORC3, PRM2, HNRNPCL4, APBB2, AR, MATR3, RAB18, SART1, RPS6, HASPIN, MAP3K11, ARHGAP23, SKP2, STX12, SOX9, RGS10, CRTC2, EIF3D, CAMKK2, MTMR10, KCNK9, NBEAL1, CARD11, CMC2, TGM1,
FXYD1, CFL1, SUGP2, PFKM, PLD1, RBBP6, PLEKHA2, CACNA1C, TP53, RIN2, NAV1, RGS18, H4C5, ARHGEF28, PRICKLE2, PARD3, RSBN1, FHOD1, ARPIN, RACGAP1, TOGARAM1, PBRM1, DUSP9, PLK1, UBR5,
MAST2, ZFC3H1, KLC1, H4C15, GAREM1, PDE3B, LMO7, MYOM2, SPG11, RSRC1, ARHGAP30, ADGRG7, ZNF384, NLRP3, CDK17, TBC1D1, GNAI2, ZKSCAN1, PABIR2, MYBPC1, IL2RA, TERT, ZDHHC5, TRIM3, KIF27,
TJP2, VIM, ZNF618, RUNDC1, SRSF7, PHRF1, ASH1L, P3H3, HNRNPCL1, SLC14A2, DSP, MAPK10, MYG1, SH2D3C, HDAC6, TUBGCP2, MMACHC, PAK2, HOXA5, ZSCAN10, CEP170B, GNA12, RAB3IL1, RAPGEF6, NF1,
AKT1, DDX3X, TCF20, MLLT6, SLC18B1, ADRB2, BABAM1, KIF23, KCNA1, DAPK2, TUBA1B, LIMK2, DDX5, UBE3A, RAP1GAP2, CAMSAP1, SYNM, SLC9A5, WDR81, OSBPL10, SHANK3, DNAJA3, PHF2, HNRNPC, SON,
MYD88, GSK3A, MAP4K3, PTS, DMXL1, NOS3, PPP1R10, ACIN1, BAIAP2L2, HELLS, OSBPL11, AJM1, TFE3, GNA15, SDCBP, MAP4K2, GLI2, CGNL1, DPYSL2, GPR161, GABRB3, CCR7, YWHAG, IRAG1, VIPR1,
RPS15, SPIRE1, USP13, APOBEC3G, SRGAP2, VHL, FOXO3, GOLGA8T, CRACDL, HRH1, IRF2BPL, CDC27, SEPTIN1, SLC9A1, MELK, NSMCE4A, AKAP13, LAMTOR4, NEB, RPL13, DCAF11, PLEK, FLT3, PNPO, SALL3,
TREML1, RAB1A, RTKN, MYO1C, NFIX, CASR, NHSL1, MCF2L, PPHLN1, YJU2B, PDE8A, ZZEF1, SEMA6B, FAM47A, KIF11, TDRD3, FGA, UBA6, SCAF4, KIF19, KIF2C, MAP3K7, YLPM1, NUMA1, H4C13,
DOCK7, DDX17, VAV2, RRM1, FNIP1, ARFGEF2, PLD2, RAB2B, TP53RK, MEPCE, FOXO1, BYSL, NKD2, HID1, HIPK2, RPL13A, PHF3, PKD2, WNK4, PLEC, ARHGEF18, TFEB, CARHSP1, PRM1, ASPM,
TMC6, AHNAK, SRSF8, NDRG2, MTCL2, ATG16L1, TNK1, BAD, SEMA6A, HNF4A, ELF3, STX7, IRS1, P2RY2, IGF1R, ARAF, ARHGEF2, VTI1B, PPFIBP1, RPL28, FAM117B, HNRNPL, ARHGAP21, CABLES1, CCSER2,
NOTCH2, THAP4, PRKD2, LIMCH1, STXBP6, SLA, TJP3, GRWD1, SEC23A, ATAD2, KIF4A, UBE2O, DENND2A, LRCH4, PRICKLE1, MAP4K4, TNIK, DENND4C, CDCA2, ABI1, SPATA13, GSK3B, PHF20, ZFP36L1, VTN,
NIT2, NCAPD3, H4C9, P2RX3, DTX1, GTF2I, GTF3C1, GIGYF1, PAK4, ZMYM4, PDE4D, TOR4A, PHACTR4, BCL2L11, GOLGA8H, DDX20, SERPINB9, SUCO, KCNAB2, NSD3, SACK1B, SQSTM1, BRD1, NOP2, DUSP7,
MTUS1, CAMKK1, GAS2L1, RGL2, HNRNPA2B1, RBM15, REEP3, TRA2A, ZNRF1, SFMBT1, RPS7, FGD3, YWHAB, NHSL3, KRT18, KDM3B, RBM12, LPAR1, SLC20A1, ZNF354B, BMPER, MARCHF7, PLIN1, XRCC5, PRICKLE3,
REPS2, TTN, EDC3, MARK3, SYTL1, CFL2, DRD2, TSC2, TMEM131, SPATA18, TRAK1, NHS, ITGB4, RUNDC3A, PPP1R12A, HPS5, TRPC5, RIMS3, PYGO2, PRP4K, DIDO1, PPP1R12B, STK10, SMTNL2, AGAP2,
PTK6, GPR15, EEF2K, TCAP, OBSCN, H4C12, MLF2, CDCA7, DLG5, RPL7, SYNE2, GPSM2, MIS18BP1, TICRR, CENPF, ILK, NFATC2IP, ZNF322, CDC42EP4, EPS8, APOBEC3B, SF1, KHDRBS1, PFKFB2, ESPN,
KNL1, PELI1, MIIP, PHLDB2, PPP1R8, RAB2A, KLC2, INPP5D, HCFC2, CHORDC1, INCENP, ADD3, ANKRD34A, KALRN, ARHGAP45, MVD, RAN, ARHGEF17, GRAMD1B, TFAP2A, PDE3A, MACIR, COL17A1, PLPBP, KSR2,
AURKB, TUBA4A, PABIR1, IGF2R, LRP2, BRAF, ADRB1, CEP170, SETD1A, GUCA1B, SNAI1, NET1, QARS1, IRS2, ZNRF2, GPATCH8, SBSPON, GLI3, SENP2, SRSF6, MADD, KCTD15, KCNJ1, AMOT, DNTTIP1,
RAB11FIP5, MTMR3, MPRIP, MYO18A, PCDHB2, SAMD4B, RASAL2, KANK1, ITSN1, RRAD, SGO1, SCAF11, HNRNPCL3, SRRM2, PEX16, NKTR, SPN, DGAT1, DAPK1, RASGRP2, RUNX3, SCN5A, DLC1, PAK3, CFTR,
RAB42, CLK4, TKFC, CHRND, SHE, NFKB2, DDX39A, TMEM9B, AFAP1L2, KCNK2, DENND2B, KLHL25, EXPH5, CHERP, KAT5, RUBCN, FARP2, TMX2, ZNF516, GNAZ, PIP5K1C, TPR, WDR44, ORAI1, MAST4,
EGFR, PTH1R, RARG, EPS8L1, VIPAS39, USP21, SLC20A2, MAPKAP1, TERF2IP, PITPNM2, SGTB, PLEKHA6, CAD, CLK3, ARHGEF26, BAHD1, GGA3, MEX3C, PDE8B, LSR, GOLGA8M, LTF, PROSER2, NUCLEOLIN, SYNPO,
F2RL1, CEP128, RNF19A, MAP4K1, RAPGEF2, NOX5, PTGFRN, SPECC1L, PPARGC1A, CAMSAP3, WDR13, LBR, RGCC, MAPK8, BLVRA, PIN1, RGL1, TANC2, SRSF2, MOB1A, SRSF1, RASSF1, DONSON, SLAIN1, REEP4,
KCNAB1, ANXA2, RFX5, SRSF5, SERPINH1, ZCCHC17, ALKBH5, DOCK2, EIF4G1, RIMS2, ABHD15, HNRNPLL, KIAA1671, RPL18A, LYSMD3, LMOD1, PLCL1, H4C4, TUSC2, CASP9, C2CD2, ARHGAP19, ZBTB44, RIPOR2, ARAP3,
MKI67, RAP1GAP, ARHGAP22, DOCK6, DENND2C, NCF1, RASIP1, CUL7, PTPN12, BRWD3, DAPP1, CDC25A, MYCT1, WNK1, H4C3, HIVEP2, H4C6, ABCB1, EML4, PREX1, RIC1, CHD1, SMAD2, FHOD3, GCSAM,
CLDN23, TGFBI, PRKG1, MAPK9, FLNA, CPSF6, TTBK2, ARPIN-AP3S2, SRRM1, RAB1B, CDK13, APC, FRMD4B, SRSF3, CDK12, MOB1B, MYLK, PICK1, HEG1, VDR, NCAPH, SH3RF1, TBC1D4, PRRC2C, SHTN1,
LARP4B, PRKD1, USP40, HSPA5, HTT, TRIO, TACSTD2, PATJ, DEPTOR, FGD5, WWC2, TWIST1, TOR1AIP1, GOLGA8K, SNRPA1, GPR174, MCM2, CNPY4, PPP1R12C, NBEAL2, CERK, DENND6A, DENND1B, GIT2, SBF1,
BRPF1, CAMK2G, DUOX1, PHIP, CLK2, TRIM56, DPYSL5, KIF13B, UNC119B, CUX1, CDC5L, MYO9B, PDE7A, WARS1, SPEG, ARGLU1, CHEK1, COPB1, USP35, CRYBG1, LLGL1, GRIK1, KMT2A, SIPA1L3, H4C8,
FAM53B, GAS7, YY1, CASKIN2, PTPN22, UBTF, DAPK3, H4C2, ZC3HAV1, NSD2, ANXA4, RHPN2, TP73, TRPS1, HIRA, BIVM, CDCA5, TRA2B, TNNI3, NDRG3, EML3, KCNK3, PTOV1, ZNF638, NKAP,
PDE7B, ZRANB1, ZNF395, CTNND1, ERBIN, SYK, NADK, GRK7, RYR2, EXOC2, SRBD1, PPFIBP2, RBM15B, PRPF38B, MAST1, SACK1H, ARHGEF7, PPP1R3G, HIVEP3, HSPB1, PFN1, DEPDC5, PRKAG2, PIMREG, NCOA6,
HNRNPCL2, MYO1G, MIDEAS, CTDSPL2, CDR2L, ADGRG2, HEATR3, BICC1, EZH2, EIF2AK3, DNPEP, SRSF4, KCNH2, UVRAG, PALLD, KCNJ16, SENP7, H4C11, RPTOR, YWHAZ, JMJD6
